# secretion

Organism: Homo sapiens
Source: miEAA, miRPathDB GO Biological process mature

microRNAs (20):
hsa-miR-126-3p hsa-miR-451a hsa-miR-133b hsa-miR-29a-3p hsa-miR-205-5p hsa-miR-146a-5p hsa-miR-22-3p hsa-miR-133a-3p hsa-miR-199a-5p hsa-miR-378a-3p hsa-miR-1-3p hsa-miR-146b-5p hsa-miR-19a-3p hsa-miR-625-3p hsa-miR-34a-5p hsa-miR-125a-5p hsa-miR-125b-5p hsa-miR-155-5p hsa-miR-29b-3p hsa-miR-30a-5p
